# dorsal root ganglion morphogenesis

Organism: Danio rerio
Source: ZFIN single-gene phenotypes, by affected structure or process
Aspect: biological process

The developmental process by which a dorsal root ganglion is generated and organized.

Genes whose perturbation gives this phenotype (1):
- reck (reversion-inducing-cysteine-rich protein with kazal motifs): (decreased process quality) reck<y72/y72> ZDB-PUB-151216-18

Identifier: GO:1904835
Synonyms: ganglion of dorsal root morphogenesis; ganglion spinalis morphogenesis; spinal ganglion morphogenesis; spinal ganglion part of peripheral nervous system morphogenesis
Parent terms: is a ganglion morphogenesis; part of dorsal root ganglion development
